developmental and epileptic encephalopathy, 66
Homo sapiens, GenCC gene-disease validity submissions

Identifier: MONDO:0054845

Genes (1):
- PACS2 (phosphofurin acidic cluster sorting protein 2): moderate (autosomal dominant, Ambry Genetics); strong (autosomal dominant, Labcorp Genetics (formerly Invitae)) PMID:28628100 PMID:28867141; strong (autosomal dominant, G2P) PMID:28867141 PMID:30290155; strong (autosomal dominant, PanelApp Australia) PMID:29656858 PMID:34859793
